# RN7SK

Organism: Homo sapiens
Source: miEAA, NPInter mature

microRNAs (2):
hsa-miR-3529-5p, hsa-miR-431-5p
